Organism: Danio rerio
Source: Gene Ontology annotations
Aspect: biological process
Evidence codes: IGI genetic interaction; IMP mutant phenotype

Genes annotated directly (35):
- sec24d (SEC24 homolog D, COPII coat complex component): acts upstream of or within, IGI with ZFIN:ZDB-CRISPR-250807-6, ZFIN:ZDB-GENO-250808-2 PMID:40131364; IGI with ZFIN:ZDB-CRISPR-250807-7, ZFIN:ZDB-GENO-250808-2 PMID:40131364; IMP PMID:40131364
- golga2 (golgin A2): acts upstream of or within, IMP PMID:26742501
- chd7 (chromodomain helicase DNA binding protein 7): acts upstream of or within, IMP PMID:37239446
- grin2aa (glutamate ionotropic receptor NMDA type subunit 2A a): acts upstream of or within, IMP PMID:40664506
- lbx1a (ladybird homeobox 1a): acts upstream of or within, IMP PMID:41440000
- glra4a (glycine receptor, alpha 4a): acts upstream of or within, IMP PMID:29445326
- trip4 (thyroid hormone receptor interactor 4): acts upstream of or within, IMP PMID:26924529
- col6a1 (collagen, type VI, alpha 1): acts upstream of or within, IMP PMID:34992716
- ca8 (carbonic anhydrase 8 (inactive)): acts upstream of or within, IMP PMID:38581205
- usp48 (ubiquitin specific peptidase 48): acts upstream of or within, IMP PMID:34059922
- ints11 (integrator complex subunit 11): acts upstream of or within, IMP PMID:41837557
- mgat1b (alpha-1,3-mannosyl-glycoprotein 2-beta-N-acetylglucosaminyltransferase b): acts upstream of or within, IMP PMID:37998752; IMP PMID:41181636
- clpb (ClpB family mitochondrial disaggregase): acts upstream of or within, IMP PMID:25650066
- smyd1a (SET and MYND domain containing 1a): acts upstream of or within, IMP PMID:29331378
- grin2ab (glutamate ionotropic receptor NMDA type subunit 2A b): acts upstream of or within, IMP PMID:40664506
- kif22 (kinesin family member 22): acts upstream of or within, IMP PMID:22566537
- dok7b (docking protein 7b): acts upstream of or within, IMP PMID:29462491
- ankfn1a (ankyrin repeat and fibronectin type III domain containing 1a): acts upstream of or within, IGI with ZFIN:ZDB-GENO-240417-1 PMID:35100349; IGI with ZFIN:ZDB-GENO-240417-2 PMID:35100349; IGI with ZFIN:ZDB-GENO-240417-3 PMID:35100349
- sec24c (SEC24 homolog C, COPII coat complex component): acts upstream of or within, IGI with ZFIN:ZDB-CRISPR-250807-6, ZFIN:ZDB-GENO-250808-2 PMID:40131364; IGI with ZFIN:ZDB-CRISPR-250807-7, ZFIN:ZDB-GENO-250808-2 PMID:40131364; IMP PMID:40131364
- sgsh (N-sulfoglucosamine sulfohydrolase (sulfamidase)): acts upstream of or within, IMP PMID:34073041
- sap130b (Sin3A associated protein 130b): acts upstream of or within, IGI with ZFIN:ZDB-MRPHLNO-151116-6, ZFIN:ZDB-MRPHLNO-151116-7 PMID:25533962
- ankfn1b (ankyrin repeat and fibronectin type III domain containing 1b): acts upstream of or within, IGI with ZFIN:ZDB-GENO-240417-1 PMID:35100349; IGI with ZFIN:ZDB-GENO-240417-2 PMID:35100349; IGI with ZFIN:ZDB-GENO-240417-3 PMID:35100349
- crhr1 (corticotropin releasing hormone receptor 1): acts upstream of or within, IMP PMID:39956313
- cacna1ab (calcium voltage-gated channel subunit alpha1 Ab): acts upstream of or within, IMP PMID:22490555
- trnt1 (tRNA nucleotidyl transferase, CCA-adding, 1): acts upstream of or within, IMP PMID:26494905
- reep1 (receptor accessory protein 1): acts upstream of or within, IMP PMID:36834939
- slc18a2 (solute carrier family 18 member 2): acts upstream of or within, IMP PMID:34986152
- nup50 (nucleoporin 50): acts upstream of or within, IMP PMID:36670122
- mgat1a (alpha-1,3-mannosyl-glycoprotein 2-beta-N-acetylglucosaminyltransferase a): acts upstream of or within, IMP PMID:41181636
- sap130a (Sin3A associated protein 130 a): acts upstream of or within, IGI with ZFIN:ZDB-MRPHLNO-151116-6, ZFIN:ZDB-MRPHLNO-151116-7 PMID:25533962
- brsk2b (BR serine/threonine kinase 2b): acts upstream of or within, IGI with ZFIN:ZDB-GENO-240923-1 PMID:38003696
- depdc5 (DEP domain containing 5, GATOR1 subcomplex subunit): acts upstream of or within, IMP PMID:34747399
- gabra3 (gamma-aminobutyric acid type A receptor subunit alpha3): acts upstream of or within, IMP PMID:35106556
- med29 (mediator complex subunit 29): acts upstream of or within, IMP PMID:40745490
- b4galt7 (beta-1,4-galactosyltransferase 7): acts upstream of or within, IMP PMID:31862401

GO term: thigmotaxis
The directed movement of an organism along a spatial gradient of mechanical contact with solid surfaces, typically manifested as a preference for maintaining proximity to walls, edges, or boundaries.
Identifier: GO:0001966
Synonyms: taxis in response to touch stimulus
Parent terms: is a behavior
